# GrB+ Regulatory B cell, Intestine, Colorectal Cancer

Organism: Homo sapiens
Source: CellMarker 2.0
Tissue: Intestine
Condition: Colorectal Cancer

Marker genes (5):
- CD19 (CD19 molecule): review (PMID 33193391)
- CD1D (CD1d molecule): review (PMID 33193391)
- BSG (basigin (Ok blood group)): reported as CD147; review (PMID 33193391)
- CD40LG (CD40 ligand): review (PMID 33193391)
- CD38 (CD38 molecule): review (PMID 33193391)

Papers: Phenotypes, Functions, and Clinical Relevance of Regulatory B Cells in Cancer. Frontiers in immunology 2020 (PMID 33193391)
